# MP_ABNORMAL_NERVOUS_SYSTEM_REGENERATION

Organism: Mus musculus
Source: MSigDB 2026.2.Mm, Mammalian Phenotype Ontology

anomaly in the renewal, repair, and/or regrowth of nervous system tissue following injury or disease

Members (21):
- Cd36 (CD36 molecule)
- Rtca (RNA 3'-terminal phosphate cyclase)
- Nos1 (nitric oxide synthase 1, neuronal)
- Folh1 (folate hydrolase 1)
- Ngfr (nerve growth factor receptor (TNFR superfamily, member 16))
- Ptprs (protein tyrosine phosphatase receptor type S)
- Serpine2 (serine (or cysteine) peptidase inhibitor, clade E, member 2)
- Nos2 (nitric oxide synthase 2, inducible)
- Rtn4 (reticulon 4)
- Tnfrsf1b (tumor necrosis factor receptor superfamily, member 1b)
- Avil (advillin)
- Rhoq (ras homolog family member Q)
- Scyl1 (SCY1-like 1 (S. cerevisiae))
- Rtn4r (reticulon 4 receptor)
- Gal (galanin and GMAP prepropeptide)
- Ptprf (protein tyrosine phosphatase receptor type F)
- Large1 (LARGE xylosyl- and glucuronyltransferase 1)
- St8sia1 (ST8 alpha-N-acetyl-neuraminide alpha-2,8-sialyltransferase 1)
- C3 (complement component 3)
- Ntrk2 (neurotrophic tyrosine kinase, receptor, type 2)
- Tnfrsf1a (tumor necrosis factor receptor superfamily, member 1a)

Exact source: MP:0004858
